# PID_RET_PATHWAY

Organism: Rattus norvegicus
Source: MSigDB C2, Enrichment Map gene sets
Note: members projected from human orthologs

Genes (37):
- Bcar1 (BCAR1 scaffold protein, Cas family member)
- Creb1 (cAMP responsive element binding protein 1)
- Crk (CRK proto-oncogene, adaptor protein)
- Dok1 (docking protein 1)
- Dok4 (docking protein 4)
- Dok6 (docking protein 6)
- Frs2 (fibroblast growth factor receptor substrate 2)
- Gab1 (GRB2-associated binding protein 1)
- Gdnf (glial cell derived neurotrophic factor)
- Gfra1 (GDNF family receptor alpha 1)
- Grb10 (growth factor receptor bound protein 10)
- Grb2 (growth factor receptor bound protein 2)
- Grb7 (growth factor receptor bound protein 7)
- Hras (HRas proto-oncogene, GTPase)
- Irs1 (insulin receptor substrate 1)
- Irs2 (insulin receptor substrate 2)
- Jun (Jun proto-oncogene, AP-1 transcription factor subunit)
- Mapk1 (mitogen activated protein kinase 1)
- Mapk3 (mitogen activated protein kinase 3)
- Mapk8 (mitogen-activated protein kinase 8)
- Nck1 (NCK adaptor protein 1)
- Pdlim7 (PDZ and LIM domain 7)
- Pik3r1 (phosphoinositide-3-kinase regulatory subunit 1)
- Prkaca (protein kinase cAMP-activated catalytic subunit alpha)
- Prkca (protein kinase C, alpha)
- Ptk2 (protein tyrosine kinase 2)
- Ptpn11 (protein tyrosine phosphatase, non-receptor type 11)
- Pxn (paxillin)
- Rac1 (Rac family small GTPase 1)
- Rap1a (RAP1A, member of RAS oncogene family)
- Rasa1 (RAS p21 protein activator 1)
- Ret (ret proto-oncogene)
- Rhoa (ras homolog family member A)
- Shank3 (SH3 and multiple ankyrin repeat domains 3)
- Shc1 (SHC adaptor protein 1)
- Sos1 (SOS Ras/Rac guanine nucleotide exchange factor 1)
- Src (SRC proto-oncogene, non-receptor tyrosine kinase)
